Compounds and their targets, Probes & Drugs
Organism: Homo sapiens

PD135716: EGFR (covalent; biochemical pActivity 7.57; cellular pActivity 7.11)
PD224347: EGFR (covalent; biochemical pActivity 7.58)
PD168214: EGFR (covalent; biochemical pActivity 7.59); ERBB2 (cellular pActivity 7.58)
PD168224: EGFR (covalent; biochemical pActivity 7.59); ERBB2 (cellular pActivity 7.58)
PD136015: EGFR (covalent; biochemical pActivity 7.59); ERBB2 (covalent; biochemical pActivity 7.4)
PD137287: EGFR (covalent; biochemical pActivity 7.59; cellular pActivity 6.12)
PD135028: EGFR (covalent; biochemical pActivity 7.59; cellular pActivity 6.36); ERBB2 (covalent; biochemical pActivity 6.72; cellular pActivity 6.72)
PD138743: EGFR (covalent; biochemical pActivity 7.59; cellular pActivity 7.58)
PD235254: EGFR (covalent; biochemical pActivity 7.61; cellular pActivity 7.61)
PD138475: EGFR (covalent; biochemical pActivity 7.62; cellular pActivity 7.62)
PD138740: EGFR (covalent; biochemical pActivity 7.62; cellular pActivity 7.62)
PD136738: EGFR (covalent; biochemical pActivity 7.63)
PD136539: EGFR (covalent; biochemical pActivity 7.64)
PD138479: EGFR (covalent; biochemical pActivity 7.64; cellular pActivity 7.64)
PD139296: EGFR (covalent; biochemical pActivity 7.64; cellular pActivity 7.64)
PD137130: EGFR (covalent; biochemical pActivity 7.66; cellular pActivity 7.39)
PD235239: EGFR (covalent; biochemical pActivity 7.67; cellular pActivity 7.67)
PD235240: EGFR (covalent; biochemical pActivity 7.67; cellular pActivity 7.67)
PD168213: EGFR (covalent; biochemical pActivity 7.68); ERBB2 (cellular pActivity 7.68)
PD137264: EGFR (covalent; biochemical pActivity 7.68; cellular pActivity 7.42)
PD135428: EGFR (covalent; biochemical pActivity 7.69; cellular pActivity 6.81)
PD135713: EGFR (covalent; biochemical pActivity 7.6; cellular pActivity 6.71)
PD136096: EGFR (covalent; biochemical pActivity 7.7)
PD136102: EGFR (covalent; biochemical pActivity 7.7)
PD135731: EGFR (covalent; biochemical pActivity 7.7); ERBB2 (covalent; biochemical pActivity 7.23)
PD137472: EGFR (covalent; biochemical pActivity 7.7); MKK7 (covalent; biochemical pActivity 8.07); MAP2K7 (inhibitor; covalent)
PD137179: EGFR (covalent; biochemical pActivity 7.71)
PD137182: EGFR (covalent; biochemical pActivity 7.72)
PD135337: EGFR (covalent; biochemical pActivity 7.72; cellular pActivity 6.42)
PD137110: EGFR (covalent; biochemical pActivity 7.72; cellular pActivity 7.14)
PD168204: EGFR (covalent; biochemical pActivity 7.72; cellular pActivity 7.48); ERBB2 (cellular pActivity 7.96)
PD235253: EGFR (covalent; biochemical pActivity 7.72; cellular pActivity 7.72)
PD137178: EGFR (covalent; biochemical pActivity 7.74)
PD137181: EGFR (covalent; biochemical pActivity 7.74)
PD137108: EGFR (covalent; biochemical pActivity 7.74; cellular pActivity 6.97)
PD135746: EGFR (covalent; biochemical pActivity 7.74; cellular pActivity 7.75)
PD138482: EGFR (covalent; biochemical pActivity 7.74; cellular pActivity 7.75)
PD137168: EGFR (covalent; biochemical pActivity 7.75)
PD137548: EGFR (covalent; biochemical pActivity 7.75)
PD137183: EGFR (covalent; biochemical pActivity 7.76)
